# MYELOMA PR SUBGROUP DOWN

Organism: Homo sapiens
Source: SignatureDB (Staudt laboratory)

Genes (49):
ALCAM, ANKRD44, ARHGAP18, ARID5B, BAZ2B, BCL10, BLNK, CBX7, CNTN1, CYLD, DDHD2, DPYD, DUSP26, EPS15, FGD4, FGF2, GAB1, PATJ, JMJD1C, KAT2B, MAP2, MEI1, MOB3C, NLK, NR3C2, PAXIP1, PCDHGA11, PHF1, PLCL1, PLPP5, PRDM2, PWWP2B, RASGRP3, RGPD8, RSBN1, SATB1, SH3GLB1, SLC7A7, SMAP2, SOCS1, SYNE2, TBC1D10C, TFEB, TIFA, TK2, TMEM167B, UBE2QL1, ZBTB20, ZHX2
